Gene list: MP:0000010 abnormal abdominal fat pad morphology
Species: Mus musculus
Database: Enrichr library MGI Mammalian Phenotype 2017
Set type: genes associated with a phenotype

Genes (18):
Adipoq, Adipor2, Adrm1, Agpat2, Atxn2, Bbs2, Clcn3, Csf2, Fshr, Fstl3, Hsd11b1, Npr3, Npy6r, Opa3, Psip1, Retsat, Terf2ip, Zeb1
